defense response to bacterium (GO:0042742)
Danio rerio, FishEnrichr library GO Biological Process GeneRIF Predicted zscore

Set type: genes predicted for the term from their co-expression with genes already linked to it

Genes (88):
- poc1b (POC1 centriolar protein B)
- csf3a (colony stimulating factor 3 (granulocyte) a)
- myb (MYB proto-oncogene, transcription factor)
- pitpnaa (phosphatidylinositol transfer protein, alpha a)
- arrb2b (arrestin, beta 2b)
- rgs2 (regulator of G protein signaling 2)
- il7r (interleukin 7 receptor)
- cebp1 (CCAAT/enhancer binding protein (C/EBP) 1)
- septin9b (septin 9b)
- selp (selectin P)
- pdcd2 (programmed cell death 2)
- trpv1 (transient receptor potential cation channel, subfamily V, member 1)
- aicda (activation induced cytidine deaminase)
- havcr1 (hepatitis A virus cellular receptor 1)
- psmd10 (proteasome 26S subunit, non-ATPase 10)
- zgc:162025 (zgc:162025)
- glrx2 (glutaredoxin 2)
- flna (filamin A, alpha (actin binding protein 280))
- tlr5b (toll-like receptor 5b)
- LOC100149700
- pxna (paxillin a)
- mcu (mitochondrial calcium uniporter)
- klf2b (KLF transcription factor 2b)
- il6 (interleukin 6 (interferon, beta 2))
- gpr183a (G protein-coupled receptor 183a)
- ly86 (lymphocyte antigen 86)
- cap1 (cyclase associated actin cytoskeleton regulatory protein 1)
- cxcl8a (C-X-C motif chemokine ligand 8a)
- ponzr1 (plac8 onzin related protein 1)
- mpx (myeloid-specific peroxidase)
- gadd45aa (growth arrest and DNA damage inducible alpha a)
- mmp25b (matrix metallopeptidase 25b)
- slc7a3a (solute carrier family 7 member 3a)
- pmaip1 (phorbol-12-myristate-13-acetate-induced protein 1)
- il1b (interleukin 1, beta)
- pth4 (parathyroid hormone 4)
- ifng1r (interferon gamma related)
- gpr132b (G protein-coupled receptor 132b)
- cd79a (CD79a molecule, immunoglobulin-associated alpha)
- mmp13a.1 (matrix metallopeptidase 13a, tandem duplicate 1)
- tnfa (tumor necrosis factor a (TNF superfamily, member 2))
- tnfb (tumor necrosis factor b (TNF superfamily, member 2))
- fli1rs (Fli-1 proto-oncogene, ETS transcription factor-related sequence)
- pth1b (parathyroid hormone 1b)
- ticam1 (TIR domain containing adaptor molecule 1)
- socs1a (suppressor of cytokine signaling 1a)
- LOC799203
- elovl5 (ELOVL fatty acid elongase 5)
- rnf152 (ring finger protein 152)
- slc7a7 (solute carrier family 7 member 7)
- cxcl11.8 (C-X-C motif chemokine ligand 11, tandem duplicate 8)
- cyp19a1a (cytochrome P450 family 19 subfamily A member 1a)
- spast (spastin)
- cxcr2 (C-X-C motif chemokine receptor 2)
- tlr5a (toll-like receptor 5a)
- il6r (interleukin 6 receptor)
- tfpi2 (tissue factor pathway inhibitor 2)
- zap70 (zeta chain of T cell receptor associated protein kinase 70)
- snx5 (sorting nexin 5)
- fgf23 (fibroblast growth factor 23)
- cfl1l (cofilin 1 (non-muscle), like)
- mboat4 (membrane bound O-acyltransferase domain containing 4)
- myd88 (MYD88 innate immune signal transduction adaptor)
- cebpa (CCAAT enhancer binding protein alpha)
- arl6ip1 (ARL6 interacting reticulophagy regulator 1)
- cybb (cytochrome b-245 beta chain)
- runx3 (RUNX family transcription factor 3)
- entpd1 (ectonucleoside triphosphate diphosphohydrolase 1)
- hlx1 (H2.0 like homeo box 1)
- ptpn6 (protein tyrosine phosphatase non-receptor type 6)
- ccr7 (C-C motif chemokine receptor 7)
- cd180 (CD180 molecule)
- cxcr4b (C-X-C motif chemokine receptor 4b)
- tnfrsf1a (tumor necrosis factor receptor superfamily, member 1a)
- rpl3 (ribosomal protein L3)
- nme2b.1 (NME/NM23 nucleoside diphosphate kinase 2b, tandem duplicate 1)
- apol1 (apolipoprotein L1)
- inpp5d (inositol polyphosphate-5-phosphatase D)
- wasb (WASP actin nucleation promoting factor b)
- tgfb1b (transforming growth factor, beta 1b)
- nfkb1 (nuclear factor of kappa light polypeptide gene enhancer in B-cells 1)
- enpp1 (ectonucleotide pyrophosphatase/phosphodiesterase 1)
- erg (ETS transcription factor ERG)
- spi1b (Spi-1 proto-oncogene b)
- ccm2 (CCM2 scaffold protein)
- nherf1a (NHERF family PDZ scaffold protein 1a)
- loxl3b (lysyl oxidase like 3b)
- scinlb (scinderin like b)
